Gene list: Glomerulonephritis
Species: Homo sapiens
Database: Enrichr library DisGeNET
Set type: genes associated with a disease
Resource: https://www.disgenet.org

Genes (209):
ABCB1, ACE, ADM, AGT, AGTR1, AGTR2, AIF1, ALB, ALOX15, ALOX5, ALOX5AP, ANGPT4, ANKRD1, ANXA5, APCS, ATN1, AXL, BAX, BCL2, C20orf181, C3, C4A, C6, CASP1, CAST,
CCL1, CCL13, CCL2, CCL22, CCL3, CCL4, CCL5, CCL7, CCN3, CCR4, CCR6, CD163, CD40LG, CD46, CD48, CD59, CD74, CERT1, CFD, CFH, CFHR5, CFI, CIC, CNN1, COL4A3,
COL4A5, CP, CR1, CRP, CTLA4, CX3CL1, CX3CR1, CXCL10, CXCL8, CXCL9, CXCR3, CXCR4, CYP2B6, DBA2, DCN, DDIT3, DDR1, DES, DNASE1, EGF, EIF1, ELANE, EMB, EPHX2, ERBB2,
ESR1, EXOSC3, FAS, FBN1, FCAR, FCGR3A, FCGR3B, FHL1, FLI1, FLII, FN1, FOS, FOSB, GALNS, GAS6, GAST, GJA5, HBEGF, HGF, HHAT, HLA-A, HLA-C, HLA-DRB1, HPLH1, HSP90B1,
HSPA5, ICAM1, IFNG, IGAN1, IGF1, IGHA1, IGK, IKZF1, IKZF3, IL10, IL17A, IL18, IL1A, IL1B, IL1RN, IL2, IL2RA, IL4, IL6, IRF5, ITGA2, ITGA3, ITGB1, ITGB3, JUN,
JUNB, JUND, KIT, KITLG, LMX1B, LOX, LTBP1, LTC4S, MAPK1, MEFV, MIF, MIP, MIR100, MIR10B, MMP1, MMP11, MMP2, MMP3, MMP9, MPO, MS4A1, MYD88, MYH9, MYOC, NFKB1,
NGF, NPHS1, NTRK1, NTS, OTUB1, P2RX7, PAGR1, PDGFB, PDGFC, PDGFD, PDGFRB, PLA2G1B, PLA2R1, PLB1, PLG, POMC, PPARG, PRF1, PTAFR, PTGS1, RARA, REN, RNPC3, S100A10, SELE,
SELL, SELP, SERPINA1, SERPINE1, SH2D1A, SLAMF1, SMAD1, SNRPA, SPHK1, SPP1, SRR, STAT1, STAT3, STAT4, TBXAS1, TGFB1, TGFB1I1, THY1, TIMP1, TLR3, TLR4, TLR7, TLR9, TNF, TNFRSF11B,
TNFRSF1B, TNFRSF6B, TRIM21, VCAM1, VEGFA, VHL, WG, WT1, YWHAZ
